Compound: CEFOTETAN
Species: Homo sapiens
Database: Probes & Drugs

Targets (7):
- TGR: biochemical pActivity 4.4
- ABCC3 (ATP binding cassette subfamily C member 3): cellular pActivity 4.1
- APOBEC3A (apolipoprotein B mRNA editing enzyme catalytic subunit 3A): biochemical pActivity 4.53
- L3MBTL1 (L3MBTL histone methyl-lysine binding protein 1): biochemical pActivity 5.1
- AMPC: biochemical pActivity 4.75
- APOBEC3G (apolipoprotein B mRNA editing enzyme catalytic subunit 3G): biochemical pActivity 4.16
- PBP3: inhibitor
